Term: glial cell
Species: Rattus norvegicus
Database: TISSUES (Jensen lab), knowledge channel; confidence from 1 to 5
Description: As glia they build the delicate network of branched cells and fibers that supports the tissue of the central nervous system.
Identifier: BTO:0002606
Parent terms: part of glia; part of spinal cord
Child terms with annotated genes: macroglia (4); astroglial cell (4)
Aspect: BrendaTissueOBO

Genes annotated directly (3):
- Pld1 (phospholipase D1): confidence 4, UniProtKB-RC
- Pld2 (phospholipase D2): confidence 4, UniProtKB-RC
- Txn1 (thioredoxin 1): confidence 4, UniProtKB-RC

Further genes annotated to more specific terms (4):
- Atp7a (ATPase copper transporting alpha)
- Sgsm3 (small G protein signaling modulator 3)
- Akr1b1 (aldo-keto reductase family 1 member B1)
- Hyou1 (hypoxia up-regulated 1)
